# ZNF792 (zinc finger protein 792)

Organism: Homo sapiens
Source: ChEA3 tissue library, lung
Content: genes co-expressed with the factor in samples of this tissue

Co-expressed genes (300):
BIN2, RAB37, TPST2, ARL15, MFNG, KIF2A, PIP4K2A, FERMT3, MOB2, MAPRE2, XPNPEP1, CRBN, TMEM140, GRAP2, TMEM185A, LPAR5, GPR55, ICAM2, CNST, SEPTIN6, TSPAN32, RP3-370M22.8, PRUNE1, RP11-142C4.5, CFAP161,
H3P6, ASB8, FRMD3, ITGB3, TAL1, METTL21EP, PCGF5, CPNE5, RGS18, BMP6, RGS6, SLFN14, LIMS1, SELP, XK, SNCA, RP11-550F7.1, RP11-632K20.7, GP6, MARCHF2, H1-6, RP11-142C4.4, PCP2, GATA1, AKAP19,
DAPP1, KIF28P, GFI1B, HBQ1, PIP4P2, MAP3K7CL, TRBV7-5, CLEC1B, TUBA8, LAT, ANO2, SH3BGRL2, ITGA2B, CAPN11, ALOX12, TUBB1, ANKRD55, SLC9A9, GUCY1B1, DNM3, GLYATL1P1, GCOM1, HACD4, P2RX1, MAX,
CMTM5, CARD19, STON2, MPIG6B, THEM5, CCL5, MLH3, RP11-1180F24.1, P2RY12, SNAP23, SMIM3, CAVIN2, PPBPP2, RMND5A, HEMGN, DYTN, GMPR, AC006116.27, INKA1, CXCR2P1, TREML1, ZNF271P, PTCRA, SH3BGRL, NFE2,
MINDY1, RAB4A, SCN1B, ATL1, ATE1, AC093616.4, OR2B2, PLEKHA8P1, ACCSL, DUSP22, CABP5, CCT6A3P, TLK1, GP5, DDX11L2, TRAPPC2, VN1R110P, MPL, TSPAN2, NCBP2L, FBXO7, LGALS12, MOB1A, ASS1P1, CDH20,
CKLF-CMTM1, AC007906.1, ACRBP, GP1BA, EGF, RUFY1, SMIM5, SUSD3, ARHGDIB, CETP, OR2B6, DDX11L9, TRIM40, GRB14, THAP11, SPX, PVALB, TM6SF1, TXNL4B, TUBA4A, LY6G6F, LY6G6D, ST3GAL3, EHD3, GNG11,
FKBP1B, NT5M, RGS10, LDLRAP1, OST4, SCGB1C1, MFAP3L, GPSM3, RABGAP1L, CCND3, ZBTB14, MED12L, AQP10, MORC1, NAT8B, RP11-578F21.9, GP9, MYOM1, POPDC2, ACER2, PPBP, MIR1199, PF4, BEND2, VAMP7,
XXBAC-BPG32J3.20, DCLRE1A, ENKUR, NCOA4, PTP4A2P2, BORCS6, DEDD, RAB33A, TTC33, AP000705.8, C11orf21, SVIP, DDX11L16, SRSF8, OR2L13, MLC1, DMTN, SNN, CCDC175, DAMA-236L13.19, SLA2, ADD3, RAP2B, RP11-421K23.1, PARVB,
PTPN18, FYB1, ILK, GNAZ, PLA2G12A, MPP1, GASK1A, F13A1, RRM2P3, ELOVL7, MFSD2B, NMNAT3, GLYATL1P2, AL356053.1, AC006116.22, DDX11L8, LY6G5C, ZNF185, HEATR9, LAMP5, GNG8, H2BC21, STMP1, CRYL1, MOB3C,
COMMD7, DDX11L10, VPS26C, TSPAN33, UIMC1, RSU1, GGTA1P, PRIMPOL, SCGB1C2, TRIM58, LY6G6E, ST8SIA6, RP11-578C11.2, ADIPOR1, MYCT1, TBPL1, KIFAP3, PIK3CG, ZCCHC17, PADI4, GABARAPL2, EMC3, TLR5, BANK1, AVPR1A,
LYPLAL1, SCLT1, CCT6A2P, ENTHD1, E2F6P4, SHOC2, RIOK3, RAP1B, TMEM40, COLQ, RP11-798K23.5, PAIP2, MTFR1L, OSTF1, NRGN, TMEM204, PDCD10, PGRMC1, TMEM50A, AGBL5, SSX2IP, CA2, PLAAT1, TCTA, NT5C3A,
SPDYC, MARCHF8, PKHD1L1, GLYATL1, GNB5, EFHC2, FAM30C, TRPC2, FAXDC2, PRKAR2B, RPA1, FBXL4, TMEM91, DDX11L1, LIPC, ZMYND12, ARHGAP6, RSPH14, SEPTIN5, NIPSNAP3B, ESAM, MYZAP, SNRPN, RASA3, CTC-435M10.3
